# LATS1

Organism: Homo sapiens
Source: Harmonizome dataset Pathway Commons Protein-Protein Interactions
Set type: interacting protein
Association: protein-protein associations from low-throughput or high-throughput protein-protein interaction data
Measurement: association by data aggregation

large tumor suppressor kinase 1. The protein encoded by this gene is a putative serine/threonine kinase that localizes to the mitotic apparatus and complexes with cell cycle controller CDC2 kinase in early mitosis. The protein is phosphorylated in a cell-cycle dependent manner, with late prophase phosphorylation remaining through metaphase. The N-terminal region of the protein binds CDC2 to form a complex showing reduced H1 histone kinase activity, indicating a role as a negative regulator of CDC2/cyclin A. In addition, the C-terminal kinase domain binds to its own N-terminal region, suggesting potential negative regulation through interference with complex formation via intramolecular binding. Biochemical and genetic data suggest a role as a tumor suppressor. This is supported by studies in knockout mice showing development of soft-tissue sarcomas, ovarian stromal cell tumors and a high sensitivity to carcinogenic treatments. Two protein-coding transcripts and one non-protein coding transcript have been found for this gene. [provided by RefSeq, Jul 2012] (NCBI Entrez Gene Database, 9113)

Genes (133):
- ACAD11 (acyl-CoA dehydrogenase family member 11)
- ALPP (alkaline phosphatase, placental)
- AMOT (angiomotin)
- AMOTL1 (angiomotin like 1)
- AMOTL2 (angiomotin like 2)
- ANKRD28 (ankyrin repeat domain 28)
- ANKRD44 (ankyrin repeat domain 44)
- ANKRD52 (ankyrin repeat domain 52)
- APP (amyloid beta precursor protein)
- ASS1 (argininosuccinate synthase 1)
- ATP5IF1 (ATP synthase inhibitory factor subunit 1)
- AURKB (aurora kinase B)
- CCDC85C (coiled-coil domain containing 85C)
- CCP110 (centriolar coiled-coil protein 110)
- CDK1 (cyclin dependent kinase 1)
- CEP152 (centrosomal protein 152)
- CEP192 (centrosomal protein 192)
- CGN (cingulin)
- CNTROB (centrobin, centriole duplication and spindle assembly protein)
- CPVL (carboxypeptidase vitellogenic like)
- CRLF3 (cytokine receptor like factor 3)
- DCUN1D1 (defective in cullin neddylation 1 domain containing 1)
- DNAJC11 (DnaJ heat shock protein family (Hsp40) member C11)
- DOCK6 (dedicator of cytokinesis 6)
- DOCK7 (dedicator of cytokinesis 7)
- DOCK8 (dedicator of cytokinesis 8)
- DST (dystonin)
- DYNLL1 (dynein light chain LC8-type 1)
- DYNLL2 (dynein light chain LC8-type 2)
- E2F1 (E2F transcription factor 1)
- EIF4EBP1 (eukaryotic translation initiation factor 4E binding protein 1)
- ENTR1 (endosome associated trafficking regulator 1)
- ERP44 (endoplasmic reticulum protein 44)
- FASN (fatty acid synthase)
- FOXL2 (forkhead box L2)
- HNF4A (hepatocyte nuclear factor 4 alpha)
- HSP90AB1 (heat shock protein 90 alpha family class B member 1)
- HSPA4 (heat shock protein family A (Hsp70) member 4)
- HSPA4L (heat shock protein family A (Hsp70) member 4 like)
- HSPH1 (heat shock protein family H (Hsp110) member 1)
- HTRA2 (HtrA serine peptidase 2)
- HYOU1 (hypoxia up-regulated 1)
- IPO11 (importin 11)
- ITCH (itchy E3 ubiquitin protein ligase)
- KIAA1549 (KIAA1549)
- KIRREL1 (kirre like nephrin family adhesion molecule 1)
- LATS2 (large tumor suppressor kinase 2)
- LIMD1 (LIM domain containing 1)
- LIMK1 (LIM domain kinase 1)
- LIN7C (lin-7 cell polarity scaffold C)
- LRCH1 (leucine rich repeats and calponin homology domain containing 1)
- LRCH2 (leucine rich repeats and calponin homology domain containing 2)
- LRCH3 (leucine rich repeats and calponin homology domain containing 3)
- LZTS2 (leucine zipper tumor suppressor 2)
- MAGI1 (membrane associated guanylate kinase, WW and PDZ domain containing 1)
- MAP4K4 (mitogen-activated protein kinase kinase kinase kinase 4)
- MARK1 (microtubule affinity regulating kinase 1)
- MAST2 (microtubule associated serine/threonine kinase 2)
- MAX (MYC associated transcriptional regulator X)
- MCMBP (minichromosome maintenance complex binding protein)
- MDM2 (MDM2 proto-oncogene)
- MOB1A (MOB kinase activator 1A)
- MOB1B (MOB kinase activator 1B)
- MOB2 (MOB kinase activator 2)
- MOB3A (MOB kinase activator 3A)
- MOB3B (MOB kinase activator 3B)
- MOB3C (MOB kinase activator 3C)
- MOB4 (MOB family member 4, phocein)
- MPDZ (multiple PDZ domain crumbs cell polarity complex component)
- MST1 (macrophage stimulating 1)
- MYC (MYC proto-oncogene, bHLH transcription factor)
- NF2 (NF2, moesin-ezrin-radixin like (MERLIN) tumor suppressor)
- NHERF2 (NHERF family PDZ scaffold protein 2)
- NPHP4 (nephrocystin 4)
- NUAK1 (NUAK family kinase 1)
- NUAK2 (NUAK family kinase 2)
- OFD1 (OFD1 centriole and centriolar satellite protein)
- PALS1 (protein associated with LIN7 1, MAGUK p55 family member)
- PARD3 (par-3 family cell polarity regulator)
- PATJ (PATJ crumbs cell polarity complex component)
- PDLIM7 (PDZ and LIM domain 7)
- PKP4 (plakophilin 4)
- PLK1 (polo like kinase 1)
- PPP1CA (protein phosphatase 1 catalytic subunit alpha)
- PPP1CC (protein phosphatase 1 catalytic subunit gamma)
- PPP1R11 (protein phosphatase 1 regulatory inhibitor subunit 11)
- PPP1R12A (protein phosphatase 1 regulatory subunit 12A)
- PPP1R13B (protein phosphatase 1 regulatory subunit 13B)
- PPP6C (protein phosphatase 6 catalytic subunit)
- PPP6R1 (protein phosphatase 6 regulatory subunit 1)
- PPP6R2 (protein phosphatase 6 regulatory subunit 2)
- PPP6R3 (protein phosphatase 6 regulatory subunit 3)
- PTEN (phosphatase and tensin homolog)
- PTPN13 (protein tyrosine phosphatase non-receptor type 13)
- PTPN14 (protein tyrosine phosphatase non-receptor type 14)
- RAB35 (RAB35, member RAS oncogene family)
- RAC1 (Rac family small GTPase 1)
- RAE1 (ribonucleic acid export 1)
- RAF1 (Raf-1 proto-oncogene, serine/threonine kinase)
- RAPGEF2 (Rap guanine nucleotide exchange factor 2)
- RAPGEF6 (Rap guanine nucleotide exchange factor 6)
- RASSF1 (Ras association domain family member 1)
- RASSF2 (Ras association domain family member 2)
- RASSF5 (Ras association domain family member 5)
- RIF1 (replication timing regulatory factor 1)
- SAV1 (salvador family WW domain containing protein 1)
- SCRIB (scribble planar cell polarity protein)
- SEC16A (SEC16 homolog A, endoplasmic reticulum export factor)
- SIPA1L2 (signal induced proliferation associated 1 like 2)
- STK11 (serine/threonine kinase 11)
- STK3 (serine/threonine kinase 3)
- STK38L (serine/threonine kinase 38 like)
- STK4 (serine/threonine kinase 4)
- STUB1 (STIP1 homology and U-box containing protein 1)
- TAF1 (TATA-box binding protein associated factor 1)
- TAFAZZIN (tafazzin, phospholipid-lysophospholipid transacylase)
- TEAD3 (TEA domain transcription factor 3)
- THOC2 (THO complex subunit 2)
- TJP2 (tight junction protein 2)
- TP53BP2 (tumor protein p53 binding protein 2)
- UBC (ubiquitin C)
- WBP2 (WW domain binding protein 2)
- WWC1 (WW and C2 domain containing 1)
- WWTR1 (WW domain containing transcription regulator 1)
- XIAP (X-linked inhibitor of apoptosis)
- YAP1 (Yes1 associated transcriptional regulator)
- YWHAB (tyrosine 3-monooxygenase/tryptophan 5-monooxygenase activation protein beta)
- YWHAE (tyrosine 3-monooxygenase/tryptophan 5-monooxygenase activation protein epsilon)
- YWHAG (tyrosine 3-monooxygenase/tryptophan 5-monooxygenase activation protein gamma)
- YWHAH (tyrosine 3-monooxygenase/tryptophan 5-monooxygenase activation protein eta)
- YWHAQ (tyrosine 3-monooxygenase/tryptophan 5-monooxygenase activation protein theta)
- YWHAZ (tyrosine 3-monooxygenase/tryptophan 5-monooxygenase activation protein zeta)
- ZYX (zyxin)

Link: http://www.ncbi.nlm.nih.gov/gene/9113
